Set: Particulate Matter
Species: Homo sapiens
Database: Harmonizome dataset CTD Gene-Chemical Interactions
Link: http://ctdbase.org/detail.go?type=chem&acc=D052638
Set type: chemical
Association: gene-chemical associations by manual literature curation
Measurement: association by literature curation

Genes (192):
EDN1, IL7, ARRB1, F7, HSPA5, CYP1A1, TNF, NCF1, MYD88, TGFA, RNASE3, CSF2, NOS3, TF, CYP11A1, ATF2, PTGS2, TRPA1, CCND1, TGM1, CDX2, MAPK3, SELP, HRG, RHOA,
DDX39B, DNAJC7, CYBB, CCL22, PDPK1, ACTA2, CCR6, CASP8, CCT6A, AR, ANXA1, ANXA6, EEF2, MME, NOS2, TSLP, TNFRSF1B, HMOX1, HSPA1A, FOSL1, PCNA, GHR, TP53, NFKBIA, PECAM1,
CCL17, GSTP1, PHGDH, EIF5, CD86, CAPN2, CASP9, IL18, EP300, FGA, UCP1, FGF9, TLR2, IL6, MUC5AC, EGR1, KRAS, CCL5, TXN, CXCL1, LHB, LMNA, CSF3, PPP1R12A, C3,
DYNC1I2, CEBPB, IL12A, IL1B, CXCL2, HSPB1, MMP2, CCL18, NCF2, VEGFA, IL10, CAT, CD80, ALB, CCR2, PTEN, RUVBL2, GSTM1, ANXA5, RAC1, CDKN1A, ARRB2, NFE2L2, AKT1, WFDC2,
IL5, CXCL10, GFAP, RB1, HSF1, MAPK1, NOX4, CYP17A1, BAX, BCL2, ITPR2, RPS6, AREG, STAR, EDNRB, AHR, CCL3, TGFB1, S100A8, F8, CTTN, CCL20, AIF1, TJP1, UGDH,
CAPN1, IFNG, LEP, MPO, GAL, MAP2K4, CCL2, EDN3, LMNB2, H2AX, TGM2, SFTPA1, HDAC1, PHF11, AGT, MAPK8, APP, SOD1, RELA, CD68, ACE, PRPF4, PIGR, PGR, CXCL8,
EDNRA, AGER, IL4, CDK1, CASP3, CYP1B1, CRP, F12, GSR, SOD2, CCL7, ADIPOQ, TTR, BPIFA1, IL2, PRDX6, GCLM, ICAM1, CLCA1, CFH, MMP1, IL1A, APOE, S100A9, VCAM1,
TLR4, CCL11, IL12B, SERPINE1, EIF2AK3, F3, IL13, ATF4, STAT3, NQO1, JUN, SEC14L3, NFKB1, BID, CDH5, POU5F1, ATF6
